Organism: Homo sapiens
Source: Harmonizome dataset TargetScan Predicted Conserved microRNA Targets
Set type: microRNA
Association: target gene-microRNA associations predicted using conserved miRNA seed sequences
Measurement: association by computational motif search

Genes (248):
VMP1 SREK1 JPH4 PAIP2 CMTR1 PDE1C SLC26A4 SLC6A6 MAX PPP2R2D YPEL5 IGFBP3 SEH1L ATP5MC3 STEAP4 SRSF4 CDK13 TRAF3 TRIM2 ZMIZ1 SUPT16H RARB VCF2 DCAF10 TRIM36
SMAD4 MAP6 DICER1 MCMBP NASP TERF2 SPAG9 DCBLD2 MYT1L BRAP SGK1 VCF1 CREBBP CNR1 MEX3C TFAP2D SLC17A6 OGT ZBTB18 ERLIN2 SATB2 MRAP2 DLG3 SH2D1A ZFR
WAC TIA1 EPB41 CHFR MPZL1 FOXP1 MBOAT2 GLCCI1 VAV3 UBE3A VAPB ATL2 G3BP2 UBE2E3 SLC71A2 SIKE1 CBL TM9SF3 CUL5 BDNF CACYBP REV3L DYNLL2 ZNF282 CACNB2
LRRFIP1 ADGRL3 IL11RA OTUD3 PCBP2 CREB3L2 KATNIP KRT85 SFPQ SOCS6 RGS4 DOCK1 CALM1 NDFIP1 FAM110B GXYLT1 XKR6 MXRA7 USP14 LSAMP PCDH9 SLC5A3 HOXC11 ALG13 APBB2
DDX1 SLCO2B1 TIMP3 ANKRD52 ADCY5 SMARCD1 FBXO32 GNPNAT1 MIEF1 GOLPH3L HNRNPA2B1 SPART NAA50 ISL1 INTS6 NRF1 SIK1 ARHGEF4 KRT33B TSHZ2 LMTK2 MARCHF1 NUFIP2 SASH1 JMY
UBE2R2 DLG5 POSTN GMNC NRP1 TOM1L2 SINHCAF WDR47 UBFD1 MAT2B RNF103-CHMP3 MYCBP2 ANKRD34A CHMP3 PUM1 TMEM178B LAMP1 CDKL2 ABHD14B MAPK1IP1L DCUN1D3 GREM1 RREB1 AGFG1 NALF2
DCUN1D4 GK5 SFRP4 ABRAXAS2 CACHD1 HNRNPDL DESI2 CCNY GAP43 GPR155 SETD7 MAP3K9 BMP1 GPBP1L1 ERC2 SH3RF1 SAMD10 KREMEN1 LBH GNB4 GUCD1 FOSL2 ZNF532 FBXO28 DCTN2
SEMA6D UBXN7 SLITRK4 GSC NOTCH2 MPRIP CBX5 PHC3 RAB6B MAPK14 POU2F2 BTBD7 ZDHHC20 ARRB1 UHMK1 SH3BGRL2 GPC6 CACNA1C ITPK1 KDM7A CREBRF GIGYF2 POU2F1 SYNPO MED22
PLCB1 SLC6A1 WSCD1 UNC119 PTP4A1 LSM12 KSR2 EPS15 ANKFY1 RAP2B SLITRK3 CCNT2 NUCKS1 GAB1 PRR5L BEND4 ZIC1 SNPH LIN7C IGSF9B STK40 PCDH7 PCDHA13 AAK1 PCDHAC1
PCDHA11 PCDHA2 PCDHA12 PCDHAC2 PCDHA3 PCDHA1 PCDHA7 PCDHA9 PCDHA8 PCDHA5 PCDHA4 PCDHA10 PCDHA6 RAB27A NPTX1 ANKRD50 RLIM CUX1 ASPNAT TNFSF15 TENT4B TANC2 TNRC6C

Set: hsa-miR-4696
Link: http://www.targetscan.org/cgi-bin/targetscan/vert_70/targetscan.cgi?mirg=hsa-miR-4696
